Organism: Homo sapiens
Source: Probes & Drugs

Targets (8):
- OPRM1 (opioid receptor mu 1): biochemical pActivity 4.68
- SLC6A2 (solute carrier family 6 member 2): biochemical pActivity 5.28
- ADRA2A (adrenoceptor alpha 2A): biochemical pActivity 4.91
- ADRB3 (adrenoceptor beta 3): modulator
- DRD3 (dopamine receptor D3): biochemical pActivity 4.7
- PTGS1 (prostaglandin-endoperoxide synthase 1): biochemical pActivity 4.89
- HTR1A (5-hydroxytryptamine receptor 1A): biochemical pActivity 8.39
- ABCB11 (ATP binding cassette subfamily B member 11): biochemical pActivity 4.45

Compound: MEPINDOLOL
